GO term: actin filament bundle distribution
Species: Mus musculus
Database: Gene Ontology annotations
Description: Any cellular process that establishes the spatial arrangement of actin filament bundles within the cell.
Identifier: GO:0070650
Parent terms: is a actin filament bundle organization
Child terms with annotated genes: actin filament bundle retrograde transport (1)
Aspect: biological process
Evidence codes: ISO sequence orthology

Genes annotated directly (2):
- Myh9 (myosin, heavy polypeptide 9, non-muscle): involved in, ISO
- Myh10 (myosin, heavy polypeptide 10, non-muscle): involved in, ISO

Further genes annotated to more specific terms (1):
- Shtn1 (shootin 1)
